Systemic Inflammatory Response Syndrome
Rattus norvegicus, Rat Genome Database disease ontology annotations

A systemic inflammatory response to a variety of clinical insults, characterized by two or more of the following conditions: (1) fever >38 degrees C or HYPOTHERMIA <36 degrees C; (2) TACHYCARDIA >90 beat/minute; (3) tachypnea >24 breaths/minute; (4) LEUKOCYTOSIS >12,000 cells/cubic mm or 10% immature forms. While usually related to infection, SIRS can also be associated with noninfectious insults such as TRAUMA; BURNS; or PANCREATITIS. If infection is involved, a patient with SIRS is said to have SEPSIS.

Identifier: DOID:9000169
Synonyms: Sepsis Syndrome; Sepsis Syndromes
Parent terms: is a syndrome; is a Shock; is a Inflammation
Child terms with annotated genes: Sepsis (382); Fetal Inflammatory Response Syndrome (1)
Further genes annotated only to more specific terms: 375
Evidence codes: IEP expression pattern; ISO sequence orthology

Genes annotated directly (10):
- Il1b (interleukin 1 beta): ISO PMID:22253906
- Vdr (vitamin D receptor): susceptibility, ISO PMID:25367052
- B2m (beta-2 microglobulin): ISO PMID:19527385
- Mir223 (microRNA 223): ISO PMID:24680405
- F3 (coagulation factor III, tissue factor): ISO PMID:9366751
- Tnfrsf1b (TNF receptor superfamily member 1B): IEP PMID:21195213
- Cfh (complement factor H): ISO PMID:20351616
- Plaur (plasminogen activator, urokinase receptor): disease progression, ISO PMID:18197443
- Thbd (thrombomodulin): ISO PMID:15187749
- Nos2 (nitric oxide synthase 2): IEP PMID:21975127
